IL10 PATHWAY
Homo sapiens, PTMsigDB

Category: NetPath pathway sites

Proteins with sites that go up (5):
- IL10RA (interleukin 10 receptor subunit alpha): Y446 up; Y496 up
- CHUK (component of inhibitor of nuclear factor kappa B kinase complex): S180 up
- SOCS3 (suppressor of cytokine signaling 3): Y204 up
- MTOR (mechanistic target of rapamycin kinase): S2448 up
- RPS6KB1 (ribosomal protein S6 kinase B1): S394 up
